# occupational dermatitis

Organism: Xenopus tropicalis
Source: Alliance of Genome Resources disease annotations
Evidence codes: IEA electronic annotation

A recurrent contact dermatitis caused by substances found in the work place.

Associated genes (1):
- XB22062350 (provisional ortholog of N-acetyltransferase 2): implicated via orthology, IEA based on NAT1 (Hsa), NAT2 (Hsa)

Identifier: DOID:4404
Synonyms: industrial dermatoses; industrial dermatosis; occupational allergic contact dermatitis; occupational eczema
Parent terms: is a contact dermatitis; is a Occupational Diseases
